# tubulin deacetylase activity (GO:0042903)

Organism: Mus musculus
Source: miEAA, GO Annotations indirect mature

microRNAs (3):
mmu-miR-324-3p, mmu-miR-362-5p, mmu-miR-758-3p
